MP_ABNORMAL_SPHENOID_BONE_MORPHOLOGY
Mus musculus, MSigDB 2026.2.Mm, Mammalian Phenotype Ontology

any structural anomaly of the irregularly shaped bone of the base of the skull

Exact source: MP:0000104

Members (96):
- Scube1 (signal peptide, CUB domain, EGF-like 1)
- Rarb (retinoic acid receptor, beta)
- Gas2l2 (growth arrest-specific 2 like 2)
- Tcf7l2 (transcription factor 7 like 2, T cell specific, HMG box)
- Nosip (nitric oxide synthase interacting protein)
- Chuk (conserved helix-loop-helix ubiquitous kinase)
- Mn1 (Mn1 proto-oncogene, transcriptional regulator)
- Sh3pxd2a (SH3 and PX domains 2A)
- Gas1 (growth arrest specific 1)
- Ptch1 (patched 1)
- Rara (retinoic acid receptor, alpha)
- Tnfsf11 (tumor necrosis factor (ligand) superfamily, member 11)
- Csrnp1 (cysteine-serine-rich nuclear protein 1)
- Psph (phosphoserine phosphatase)
- Coro1c (coronin, actin binding protein 1C)
- Disp1 (dispatched RND transporter family member 1)
- Trps1 (transcriptional repressor GATA binding 1)
- Hspg2 (perlecan (heparan sulfate proteoglycan 2))
- Tmem53 (transmembrane protein 53)
- Eya1 (EYA transcriptional coactivator and phosphatase 1)
- Dlx6 (distal-less homeobox 6)
- Gja1 (gap junction protein, alpha 1)
- Rarg (retinoic acid receptor, gamma)
- Hoxa2 (homeobox A2)
- Foxn3 (forkhead box N3)
- Gli2 (GLI-Kruppel family member GLI2)
- Runx2 (runt related transcription factor 2)
- Morc2a (microrchidia 2A)
- Vax1 (ventral anterior homeobox 1)
- Bnc2 (basonuclin zinc finger protein 2)
- Gsc (goosecoid homeobox)
- Smg9 (SMG9 nonsense mediated mRNA decay factor)
- Dhx35 (DEAH-box helicase 35)
- Rpgrip1l (Rpgrip1-like)
- Zeb1 (zinc finger E-box binding homeobox 1)
- Pdgfra (platelet derived growth factor receptor, alpha polypeptide)
- Brd2 (bromodomain containing 2)
- Apaf1 (apoptotic peptidase activating factor 1)
- Fgfr3 (fibroblast growth factor receptor 3)
- Prtg (protogenin)
- Ltbp1 (latent transforming growth factor beta binding protein 1)
- Prrx1 (paired related homeobox 1)
- Foxi3 (forkhead box I3)
- Ift140 (intraflagellar transport 140)
- Memo1 (mediator of cell motility 1)
- Cdon (cell adhesion associated, oncogene regulated)
- Schip1 (schwannomin interacting protein 1)
- Mir140 (microRNA 140)
- Otx1 (orthodenticle homeobox 1)
- Pax9 (paired box 9)
- Tmem107 (transmembrane protein 107)
- Dlx5 (distal-less homeobox 5)
- Ssr2 (signal sequence receptor, beta)
- Mks1 (MKS transition zone complex subunit 1)
- Sgpl1 (sphingosine phosphate lyase 1)
- Gli3 (GLI-Kruppel family member GLI3)
- Chrd (chordin)
- Lmo4 (LIM domain only 4)
- Gm5544 (predicted gene 5544)
- Tiparp (TCDD-inducible poly(ADP-ribose) polymerase)
- Fgfrl1 (fibroblast growth factor receptor-like 1)
- Nkx3-2 (NK3 homeobox 2)
- Tbx1 (T-box 1)
- Ednra (endothelin receptor type A)
- Sim2 (single-minded family bHLH transcription factor 2)
- Crkl (Crk like proto-oncogene, adaptor protein)
- Bmp7 (bone morphogenetic protein 7)
- Foxf2 (forkhead box F2)
- Adamts3 (ADAM metallopeptidase with thrombospondin type 1 motif 3)
- Tgfb2 (transforming growth factor, beta 2)
- Zfp950 (zinc finger protein 950)
- Fgfr2 (fibroblast growth factor receptor 2)
- Fign (fidgetin)
- Arl6 (ADP-ribosylation factor-like 6)
- Foxc2 (forkhead box C2)
- Dlx2 (distal-less homeobox 2)
- Nsun2 (NOL1/NOP2/Sun domain family member 2)
- Hmgxb3 (HMG box domain containing 3)
- B3glct (beta-3-glucosyltransferase)
- Bmper (BMP-binding endothelial regulator)
- Nipbl (NIPBL cohesin loading factor)
- Foxc1 (forkhead box C1)
- Ski (ski proto-oncogene)
- Irf6 (interferon regulatory factor 6)
- Ece1 (endothelin converting enzyme 1)
- Fgfr1 (fibroblast growth factor receptor 1)
- Arid5b (AT-rich interaction domain 5B)
- Dyrk2 (dual-specificity tyrosine phosphorylation regulated kinase 2)
- Otx2 (orthodenticle homeobox 2)
- Phc1 (polyhomeotic 1)
- Baiap2 (brain-specific angiogenesis inhibitor 1-associated protein 2)
- Ltbp3 (latent transforming growth factor beta binding protein 3)
- Sox11 (SRY (sex determining region Y)-box 11)
- Sp3 (trans-acting transcription factor 3)
- Alx1 (ALX homeobox 1)
- Pkdcc (protein kinase domain containing, cytoplasmic)
